Organism: Mus musculus
Source: SMPDB, Enrichment Map gene sets
Note: members projected from human orthologs

Genes (9):
Gast, Sstr4, Atp4b, Atp4a, Chrm3, Hrh2, Ca1, Cckbr, Sst

Pathway: Cimetidine Action Pathway
Identifier: SMP0000232
